Organism: Homo sapiens
Source: MSigDB 2026.2.Hs, GO biological process

Members (318):
GPD2, IPMK, P2RY1, ALDH1A3, CLCN2, GBA1, ALDH1B1, GOT1, AKR1B1, LCAT, RBP4, FMO5, IDH2, PPIP5K1, STAR, SDR9C7, SULT1A2, H6PD, FDX1, GPR146, PPARD, RPE65, STARD3, MIR96, ABCG4,
CLN6, AQP8, LEP, SCARF1, CYP1A1, INPP4A, CEL, AGK, NAPEPLD, SREBF2, ALDH3B1, CHLSN, MIR27A, ACSS2, TKTL1, ADH6, ABCA2, DGAT2, ACSS1, EBP, CYP46A1, FGF1, DGAT1, NUDT10, PAQR3,
ACADVL, CYP11A1, NUDT11, PNPLA4, ADH1B, CBR4, BMP6, QDPR, GBA2, PGP, ADH7, ALDH1A2, ARV1, SPHK1, EDNRB, MVK, PLEK, ACAA2, MAPK1, P2RY6, ABCA5, SPTLC2, MBTPS1, PLPP2, RETSAT,
PLPP6, IDH3B, IPPK, DAB2, MBTPS2, SULT2A1, LSS, CYP27C1, GPER1, CYP39A1, RDH14, MIR548P, IL4, ABCA1, CYP11B1, CYP21A2, AKR1C1, INSIG1, QKI, PLPP3, APOF, STARD4, THTPA, CYP3A4, INPP5A,
LHCGR, CYP24A1, ITPKB, MOGAT3, ACER2, MARCHF6, IP6K3, ADH1C, UGT1A3, SULT1A3, RDH11, CACNA1H, DHRS3, DHCR24, INSIG2, AWAT2, SPTSSB, IGF1, SCP2, MIR30C1, APOB, CYP11B2, REST, RDH8, RDH13,
CD244, AKR1D1, PNPLA2, HMGCR, AKR1C2, LPCAT3, IP6K2, SPTLC3, IP6K1, NUDT4B, SDR16C5, INPP5J, RDH5, CYP51A1, ACER3, TM7SF2, ADH4, SNX17, APOA4, PTH, DHCR7, AKR1C4, HDLBP, APOL2, NSDHL,
AGT, CES2, DHFR, PCBD2, CYP3A5, ITPK1, SC5D, PMVK, GALR2, RDH16, AKR1B10, SULT1E1, LRAT, IDH3G, HAO1, SOAT2, MIR182, PCK1, ASAH2B, IMPA2, SULT2B1, PNLIP, EPHX2, RDH10, ITPKA,
SNCA, DHRS4, DKK3, CYP27B1, IMPA1, WNT4, IDH3A, ACP3, SPR, DHRS7, LIPE, AGTR1, SREBF1, PLPP1, DEGS2, GNB3, PECR, CYP1B1, AKR7A2, SYNJ1, COQ3, SGPP1, ITPKC, NOS3, ISYNA1,
ASAH2, TTC39B, INPP4B, SQLE, LDLR, HSD17B6, ADH1A, OSBPL5, PPIP5K2, SPTLC1, MIR342, MIR27B, PRKAA1, PTH1R, AVPR1B, SEC14L2, GK5, GK, IDI1, PTS, DHFRP1, DHDDS, TPK1, NR0B2, PARK7,
INPP5B, GDPD1, SOAT1, GNAI1, ERLIN2, NUDT3, APOA5, CYP27A1, G6PD, SORD, NAAA, AKR1A1, FDFT1, BMP2, ALPL, ALDH2, OCRL, ALDH3B2, LBR, ACLY, NTSR1, SULT1A1, ASAH1, HSD11B2, CLN8,
TKFC, DHRS9, CYP2C18, MSMO1, GDPD3, SPHK2, FDXR, ERLIN1, ADCYAP1R1, CETP, UGT1A4, NPC1L1, CYP2C8, ACER1, MVD, CYP7A1, PRKACA, ALDH1A1, SULT1C3, NR1H4, KPNB1, SGPP2, SPTSSA, MIOX, LDLRAP1,
MIR185, PCBD1, CYP1A2, CYP3A7, IDH1, SULT1A4, SULT1C4, ACADL, BCO1, PLB1, ALDH3A2, GDE1, CH25H, ANGPTL3, BMP5, DGKQ, CYP17A1, PLCB1, MINPP1, CYP2C9, APOE, AKR1B15, SCAP, CYP2D6, MIR98,
APOA1, COQ2, ABCG1, TSKU, CYP2R1, GK2, SULT1B1, HMGCS1, GCH1, PRKG2, HSD17B7, PIP4P1, FDPS, OSBPL1A, AKR1C3, NUDT4, RDH12, CES1

Gene set: GOBP_ALCOHOL_METABOLIC_PROCESS
alcohol metabolic process
Exact source: GO:0006066
